# regulation of transforming growth factor beta2 production

Organism: Macaca mulatta
Source: Gene Ontology annotations
Aspect: biological process
Evidence codes: IEA electronic annotation; ISS sequence or structural similarity

Any process that modulates the frequency, rate, or extent of production of transforming growth factor-beta2.

Genes annotated directly (4):
- HIF1A (hypoxia inducible factor 1 subunit alpha): involved in, IEA
- SMAD3 (SMAD family member 3): involved in, IEA
- SMAD4 (SMAD family member 4): involved in, IEA
- TGFB2 (transforming growth factor beta 2): involved in, ISS; IEA

Further genes annotated to more specific terms (1):
- GATA6 (GATA binding protein 6)

Identifier: GO:0032909
Synonyms: regulation of TGF-B2 production; regulation of TGFB2 production; regulation of transforming growth factor-beta2 production
Parent terms: is a regulation of transforming growth factor beta production
Regulates: regulates transforming growth factor beta2 production
Child terms with annotated genes: negative regulation of transforming growth factor beta2 production (1)
